# cyclin-dependent protein serine/threonine kinase regulator activity

Organism: Rattus norvegicus
Source: Gene Ontology annotations
Aspect: molecular function
Evidence codes: IBA biological aspect of ancestor; IEA electronic annotation; ISO sequence orthology

Modulates the activity of a cyclin-dependent protein serine/threonine kinase, enzymes of the protein kinase family that are regulated through association with cyclins and other proteins.

Genes annotated directly (5):
- Ccnd1 (cyclin D1): enables, IBA; IEA; ISO
- Ccne1 (cyclin E1): enables, IBA; ISO
- Ccne2 (cyclin E2): enables, IBA; ISO
- Ccny (cyclin Y): enables, ISO
- Sap30bp (SAP30 binding protein): enables, ISO

Genes annotated directly: enables, IEA; IBA (4):
Ccnb2, Ccnb1, Ccnq, Ccnh

Genes annotated directly: enables, IEA; IBA; ISO (4):
Ccna2, Ccnc, Ccnl1, Ccnl2

Genes annotated directly: enables, IEA (8):
Ccnk, Ccnt1, Ccnt2, Cks1b, Cks1l, Cks2, Cks2l1, LOC120102505

Genes annotated directly: enables, IBA (10):
Ccng1, Ccnjl, Ccno, Ccna1, Ccnd2, Ccnb3, Ccnf, Cnppd1, Ccnd3, Ccni

Further genes annotated to more specific terms (16):
Ankrd42, Casp3, Cdk5r1, Cdk5r2, Cdkn1a, Cdkn1b, Cdkn1c, Cdkn2a, Cdkn2b, Cdkn2c, Cdkn2d, Hexim1, Hexim2, Inca1, Kat2b, Mnat1

Identifier: GO:0016538
Parent terms: is a cyclin-dependent protein kinase regulator activity
Child terms with annotated genes: cyclin-dependent protein serine/threonine kinase inhibitor activity (13); cyclin-dependent protein serine/threonine kinase activator activity (13)
